STIP1 (Homo sapiens): relations recorded in curated interaction databases (part 2 of 2)

STIP1 interacts with MYH10 (BioGRID) [PMID 33239621]; MYL12A (BioGRID) [PMID 33239621]; NAA15 (BioGRID) [PMID 33239621]; NAA40 (BioGRID) [PMID 33916271]; NAMPT (BioGRID) [PMID 33239621]; NAP1L1 (BioGRID) [PMID 33239621]; NAP1L4 (BioGRID) [PMID 33239621]; NASP (BioGRID) [PMID 22939629]; NAT10 (BioGRID) [PMID 33239621]; NBR1 (BioGRID) [PMID 33545068]; NCAPD2 (BioGRID) [PMID 33239621]; NCAPG (BioGRID) [PMID 33239621]; NCBP1 (BioGRID) [PMID 33239621]; NCKAP1 (BioGRID) [PMID 33239621]; NDUFS1 (BioGRID) [PMID 33239621]; NEDD4L (IntAct) [PMID 15778465]; NEK8 (IntAct/BioGRID) [PMID 26638075]; NEK9 (BioGRID) [PMID 33239621]; NELFB (BioGRID) [PMID 33239621]; NELFCD (BioGRID) [PMID 33239621]; NHLRC2 (BioGRID) [PMID 30397336]; NKRF (BioGRID) [PMID 33239621]; NLRP12 (IntAct) [PMID 25036637]; NLRP5 (IntAct/BioGRID) [PMID 26496610]; NME2 (IntAct/BioGRID) [PMID 17353931, 26344197].
STIP1 interacts with NOC4L (BioGRID) [PMID 33239621]; NOL11 (BioGRID) [PMID 33239621]; NOMO1 (BioGRID) [PMID 33239621]; NONO (BioGRID) [PMID 33239621]; NOP2 (BioGRID) [PMID 33239621]; NOP56 (BioGRID) [PMID 33239621]; NOP58 (BioGRID) [PMID 33239621]; NOS2 (BioGRID) [PMID 23438482]; NOX5 (IntAct/BioGRID) [PMID 28514442, 33961781]; NPAT (BioGRID) [PMID 12887926]; NPHP4 (IntAct/BioGRID) [PMID 26638075]; NPM1 (BioGRID) [PMID 35831314]; NPRL2 (BioGRID) [PMID 27684187]; NR2C2 (BioGRID) [PMID 30463901]; NR3C1 (IntAct/HPRD) [PMID 9261129, 24949977]; NRBP2 (IntAct/BioGRID) [PMID 32707033]; NSF (BioGRID) [PMID 33239621]; NTPCR (BioGRID) [PMID 33239621]; NTRK1 (IntAct/BioGRID) [PMID 25921289, 35384245]; NUDC (BioGRID) [PMID 33239621]; NUDT21 (BioGRID) [PMID 33239621]; NUP107 (BioGRID) [PMID 33239621]; NUP133 (BioGRID) [PMID 33239621]; NUP153 (BioGRID) [PMID 33239621]; NUP155 (BioGRID) [PMID 33239621].
STIP1 interacts with NUP160 (BioGRID) [PMID 33239621]; NUP188 (BioGRID) [PMID 33239621]; NUP205 (BioGRID) [PMID 33239621]; NUP210 (BioGRID) [PMID 33239621]; NUP214 (BioGRID) [PMID 33239621]; NUP62 (BioGRID) [PMID 33239621]; NUP85 (BioGRID) [PMID 33239621]; NUP93 (BioGRID) [PMID 33239621]; NUP98 (BioGRID) [PMID 33239621]; OFD1 (IntAct/BioGRID) [PMID 26638075]; OGT (BioGRID) [PMID 32994395]; OLA1 (BioGRID) [PMID 35831314]; OTUB1 (IntAct) [PMID 26752685]; OTUD4 (BioGRID) [PMID 29395067]; P4HB (BioGRID) [PMID 33239621]; PABPC1 (BioGRID) [PMID 33239621]; PACRG (BioGRID) [PMID 14532270]; PAICS (BioGRID) [PMID 33239621]; PAK4 (IntAct) [PMID 29100370]; PARP1 (BioGRID) [PMID 33239621, 35013556]; PCBP1 (BioGRID) [PMID 26344197, 33239621]; PCBP2 (BioGRID) [PMID 26344197, 33239621]; PCDH7 (BioGRID) [PMID 36762613]; PDCD11 (BioGRID) [PMID 33239621]; PDCD6IP (BioGRID) [PMID 33239621].
STIP1 interacts with PDHB (BioGRID) [PMID 33239621]; PDIA6 (BioGRID) [PMID 33239621]; PDK2 (IntAct/BioGRID) [PMID 32707033]; PDK3 (IntAct/BioGRID) [PMID 32707033]; PDS5A (BioGRID) [PMID 33239621]; PDXDC1 (BioGRID) [PMID 33239621]; PEBP1 (BioGRID) [PMID 26344197]; PELP1 (BioGRID) [PMID 33239621]; PES1 (BioGRID) [PMID 33239621]; PEX19 (IntAct) [PMID 25036637]; PGAM5 (BioGRID) [PMID 33239621]; PGK1 (BioGRID) [PMID 26344197]; PGM3 (BioGRID) [PMID 35831314]; PGP (BioGRID) [PMID 26344197]; PGR (IntAct) [PMID 33846359]; PHB1 (BioGRID) [PMID 33239621]; PHF6 (BioGRID) [PMID 33239621]; PHGDH (BioGRID) [PMID 26344197, 33239621]; PHKA1 (BioGRID) [PMID 28514442, 33961781]; PICALM (BioGRID) [PMID 33239621]; PIH1D1 (BioGRID) [PMID 28515276]; PIK3R4 (IntAct/BioGRID) [PMID 32707033]; PINK1 (BioGRID) [PMID 31300519]; PIWIL2 (IntAct) [PMID 25036637]; PKDCC (IntAct/BioGRID) [PMID 32707033].
STIP1 interacts with PKM (BioGRID) [PMID 33239621]; PKN2 (BioGRID) [PMID 33239621]; PLEC (BioGRID) [PMID 33239621]; PLRG1 (BioGRID) [PMID 33239621]; PLS3 (BioGRID) [PMID 26344197, 33239621]; PNN (BioGRID) [PMID 33239621]; PNPLA5 (IntAct/BioGRID) [PMID 28514442, 33961781]; POLA1 (BioGRID) [PMID 33239621]; POLA2 (IntAct) [PMID 32814053]; POLD1 (BioGRID) [PMID 33239621]; POLR2A (BioGRID) [PMID 33239621]; POLR2B (BioGRID) [PMID 33239621]; POLR2C (BioGRID) [PMID 34079125]; POT1 (IntAct/BioGRID) [PMID 21044950]; POU2F1 (BioGRID) [PMID 12887926]; PPA1 (BioGRID) [PMID 26344197]; PPA2 (BioGRID) [PMID 35831314]; PPEF2 (IntAct/BioGRID) [PMID 27880917]; PPID (BioGRID) [PMID 26344197]; PPM1M (IntAct/BioGRID) [PMID 28330616]; PPP1CC (BioGRID) [PMID 33239621]; PPP2R1A (BioGRID) [PMID 33239621]; PPP4R3A (BioGRID) [PMID 33239621]; PPP5C (IntAct/BioGRID) [PMID 21360678, 28330616]; PPP6R3 (BioGRID) [PMID 33239621].
STIP1 interacts with PPT1 (BioGRID) [PMID 26217791]; PRDX6 (BioGRID) [PMID 33239621]; PRIM2 (BioGRID) [PMID 33239621]; PRKACG (IntAct/BioGRID) [PMID 32707033]; PRKAG3 (IntAct/BioGRID) [PMID 32707033]; PRKAR2A (BioGRID) [PMID 33239621]; PRKCG (IntAct/BioGRID) [PMID 31980649]; PRKDC (BioGRID) [PMID 33239621]; PRKN (BioGRID) [PMID 35256949, 35509820, 35987950]; PRMT3 (BioGRID) [PMID 33239621]; PRNP (IntAct/BioGRID/HPRD) [PMID 12093732, 29791485]; PRPF19 (BioGRID) [PMID 33239621]; PRPF4 (BioGRID) [PMID 33239621]; PRPF6 (BioGRID) [PMID 33239621]; PRPF8 (BioGRID) [PMID 28515276, 33239621, 34079125]; PSMA3 (BioGRID) [PMID 22079093, 30009671]; PSMB1 (BioGRID) [PMID 33239621]; PSMC1 (BioGRID) [PMID 33239621]; PSMC2 (BioGRID) [PMID 33239621]; PSMC3 (BioGRID) [PMID 22939629, 33239621]; PSMC4 (BioGRID) [PMID 33239621]; PSMC5 (BioGRID) [PMID 33239621]; PSMC6 (BioGRID) [PMID 22939629, 33239621]; PSMD1 (BioGRID) [PMID 33239621]; PSMD11 (BioGRID) [PMID 33239621].
STIP1 interacts with PSMD12 (BioGRID) [PMID 33239621]; PSMD13 (BioGRID) [PMID 33239621]; PSMD14 (BioGRID) [PMID 33239621]; PSMD2 (IntAct/BioGRID) [PMID 25036637, 33239621]; PSMD3 (BioGRID) [PMID 33239621]; PSMD6 (BioGRID) [PMID 33239621]; PSMD7 (BioGRID) [PMID 33239621]; PSMD8 (BioGRID) [PMID 33239621]; PSME3 (BioGRID) [PMID 33239621]; PTBP2 (BioGRID) [PMID 33239621]; PTBP3 (IntAct) [PMID 22575643]; PTEN (BioGRID) [PMID 21532586, 28675297]; PTGES3 (BioGRID/HPRD) [PMID 9261129, 9727490, 11809754, 26344197]; PTK2 (IntAct/BioGRID) [PMID 32707033]; PTPN11 (BioGRID) [PMID 28675297]; PTPN14 (BioGRID) [PMID 28675297]; PTPN18 (BioGRID) [PMID 27432908, 28675297]; PTPN23 (IntAct/BioGRID) [PMID 28330616, 33239621]; PTPN9 (BioGRID) [PMID 28675297]; PUF60 (BioGRID) [PMID 33239621]; PUM1 (BioGRID) [PMID 33239621]; PWP2 (BioGRID) [PMID 33239621]; PYCR1 (BioGRID) [PMID 33239621]; PYCR2 (BioGRID) [PMID 33239621]; QARS1 (BioGRID) [PMID 33239621].
STIP1 interacts with RAB11A (BioGRID) [PMID 33239621]; RAB5C (BioGRID) [PMID 33239621]; RAB7A (BioGRID) [PMID 33239621]; RACK1 (BioGRID) [PMID 33239621]; RAD21 (BioGRID) [PMID 33239621]; RAD50 (BioGRID) [PMID 33239621]; RAF1 (IntAct) [PMID 25036637]; RALY (BioGRID) [PMID 33239621]; RAN (BioGRID) [PMID 35831314]; RANBP2 (BioGRID) [PMID 33239621]; RANGAP1 (BioGRID) [PMID 33239621]; RARA (BioGRID) [PMID 35831314]; RARS1 (BioGRID) [PMID 33239621]; RBBP4 (IntAct/BioGRID) [PMID 32814053, 33239621]; RBM14 (BioGRID) [PMID 33239621]; RBM33 (BioGRID) [PMID 33239621]; RBM39 (BioGRID) [PMID 33239621]; RBM4 (BioGRID) [PMID 33239621]; RBMX (BioGRID) [PMID 33239621]; RCC2 (BioGRID) [PMID 33239621]; RCN2 (BioGRID) [PMID 33239621]; RDX (BioGRID) [PMID 26344197, 35831314]; REC8 (IntAct) [PMID 25036637]; RECQL4 (BioGRID) [PMID 29229926]; RHOF (BioGRID) [PMID 33961781].
STIP1 interacts with RHOG (BioGRID) [PMID 31871319]; RIC8A (BioGRID) [PMID 33239621]; RIF1 (BioGRID) [PMID 33239621]; RIPK3 (BioGRID) [PMID 21903422]; RIPK4 (IntAct/BioGRID) [PMID 26972000]; RNF123 (BioGRID) [PMID 29676528]; RNF43 (BioGRID) [PMID 35676246]; RNH1 (BioGRID) [PMID 33239621]; RPA1 (BioGRID) [PMID 33239621]; RPAP3 (BioGRID) [PMID 35271311]; RPF2 (BioGRID) [PMID 33239621]; RPL10 (BioGRID) [PMID 33239621]; RPL10A (BioGRID) [PMID 33239621]; RPL12 (BioGRID) [PMID 33239621]; RPL14 (BioGRID) [PMID 33239621]; RPL15 (BioGRID) [PMID 33239621]; RPL17 (BioGRID) [PMID 33239621]; RPL18A (BioGRID) [PMID 33239621]; RPL21 (BioGRID) [PMID 33239621]; RPL23 (BioGRID) [PMID 33239621]; RPL23A (BioGRID) [PMID 33239621]; RPL24 (BioGRID) [PMID 33239621]; RPL27 (BioGRID) [PMID 33239621]; RPL27A (BioGRID) [PMID 33239621]; RPL3 (BioGRID) [PMID 33239621].
STIP1 interacts with RPL31 (BioGRID) [PMID 33239621]; RPL34 (BioGRID) [PMID 33239621]; RPL4 (BioGRID) [PMID 33239621]; RPL5 (BioGRID) [PMID 33239621]; RPL7 (BioGRID) [PMID 33239621]; RPL7A (BioGRID) [PMID 33239621]; RPL8 (BioGRID) [PMID 33239621]; RPL9 (BioGRID) [PMID 33239621]; RPL9P7 (BioGRID) [PMID 33239621]; RPL9P8 (BioGRID) [PMID 33239621]; RPN1 (BioGRID) [PMID 33239621]; RPN2 (BioGRID) [PMID 33239621]; RPRD1A (BioGRID) [PMID 33239621]; RPS10 (BioGRID) [PMID 33239621]; RPS11 (BioGRID) [PMID 33239621]; RPS13 (BioGRID) [PMID 33239621]; RPS16 (BioGRID) [PMID 33239621]; RPS17 (BioGRID) [PMID 33239621]; RPS18 (BioGRID) [PMID 33239621]; RPS19 (BioGRID) [PMID 33239621]; RPS2 (BioGRID) [PMID 33239621]; RPS23 (BioGRID) [PMID 33239621]; RPS24 (BioGRID) [PMID 33239621]; RPS25 (BioGRID) [PMID 33239621]; RPS27A (DIP) [PMID 20534503].
STIP1 interacts with RPS3 (BioGRID) [PMID 33239621]; RPS3A (BioGRID) [PMID 33239621]; RPS4X (BioGRID) [PMID 33239621]; RPS5 (BioGRID) [PMID 33239621]; RPS6KA3 (BioGRID) [PMID 26344197]; RPS7 (BioGRID) [PMID 33239621]; RPS8 (BioGRID) [PMID 33239621]; RPS9 (BioGRID) [PMID 33239621]; RPSA (BioGRID) [PMID 33239621]; RRM1 (BioGRID) [PMID 33239621]; RRM2 (BioGRID) [PMID 33239621]; RTRAF (BioGRID) [PMID 33239621]; RUVBL1 (BioGRID) [PMID 33239621]; RUVBL2 (BioGRID) [PMID 33239621]; SAMHD1 (BioGRID) [PMID 33239621]; SAMM50 (BioGRID) [PMID 32877691, 33239621]; SARS1 (BioGRID) [PMID 33239621]; SART3 (BioGRID) [PMID 33239621]; SBF1 (BioGRID) [PMID 27432908]; SCFD1 (BioGRID) [PMID 33239621]; SCRIB (BioGRID) [PMID 33239621]; SCYL2 (BioGRID) [PMID 33239621]; SEC23A (BioGRID) [PMID 33239621]; SEC23IP (BioGRID) [PMID 33239621]; SEC24C (BioGRID) [PMID 33239621].
STIP1 interacts with SEC31A (BioGRID) [PMID 33239621]; SEPTIN2 (BioGRID) [PMID 33239621]; SEPTIN7 (BioGRID) [PMID 33239621]; SERPINH1 (BioGRID) [PMID 33239621]; SF3B1 (BioGRID) [PMID 33239621]; SF3B2 (BioGRID) [PMID 33239621]; SF3B3 (BioGRID) [PMID 33239621]; SF3B4 (BioGRID) [PMID 33239621]; SFPQ (BioGRID) [PMID 33239621]; SGTA (BioGRID) [PMID 35543156]; SH3GLB2 (BioGRID) [PMID 35831314]; SIK3 (IntAct/BioGRID) [PMID 32707033]; SIM2 (IntAct) [PMID 25036637]; SIN3A (BioGRID) [PMID 33239621]; SKIC2 (BioGRID) [PMID 33239621]; SKP2 (IntAct) [PMID 25036637]; SLC12A3 (BioGRID) [PMID 23482560]; SLC16A11 (IntAct) [PMID 28666119]; SLC25A13 (BioGRID) [PMID 33239621]; SLC25A3 (BioGRID) [PMID 33239621]; SLC25A5 (BioGRID) [PMID 33239621]; SLC35B2 (BioGRID) [PMID 35271311]; SLC3A2 (BioGRID) [PMID 33239621]; SLC6A4 (BioGRID) [PMID 25202009]; SLFN11 (BioGRID) [PMID 33863777].
STIP1 interacts with SMARCA4 (BioGRID) [PMID 33239621]; SMARCA5 (BioGRID) [PMID 33239621]; SMARCC1 (BioGRID) [PMID 33239621]; SMC1A (BioGRID) [PMID 33239621]; SMC2 (BioGRID) [PMID 33239621]; SMC3 (BioGRID) [PMID 33239621]; SMC4 (BioGRID) [PMID 33239621]; SMU1 (BioGRID) [PMID 33239621]; SMYD2 (IntAct/BioGRID) [PMID 24981860]; SNCA (BioGRID) [PMID 36634849]; SND1 (BioGRID) [PMID 33239621]; SNRNP200 (BioGRID) [PMID 33239621]; SNRNP40 (BioGRID) [PMID 33239621]; SNRPA (BioGRID) [PMID 33239621]; SNRPA1 (BioGRID) [PMID 33239621]; SNRPN (BioGRID) [PMID 33239621]; SNX2 (BioGRID) [PMID 33239621]; SNX6 (BioGRID) [PMID 35831314]; SOD1 (BioGRID) [PMID 26344197]; SON (BioGRID) [PMID 33239621]; SOX2 (BioGRID) [PMID 34732716]; SPAG9 (BioGRID) [PMID 33239621]; SPDYE4 (IntAct) [PMID 35016035]; SPRY4 (IntAct) [PMID 32814053]; SPTAN1 (BioGRID) [PMID 33239621].
STIP1 interacts with SPTBN1 (BioGRID) [PMID 33239621]; SQSTM1 (BioGRID) [PMID 33545068]; SRP68 (BioGRID) [PMID 33239621]; SRSF1 (BioGRID) [PMID 33239621]; SRSF10 (BioGRID) [PMID 33239621]; SRSF2 (BioGRID) [PMID 26344197]; SRSF7 (BioGRID) [PMID 33239621]; SRSF9 (BioGRID) [PMID 33239621]; SSB (BioGRID) [PMID 33239621]; SSH3 (BioGRID) [PMID 27432908]; SSRP1 (BioGRID) [PMID 33239621]; ST13 (BioGRID) [PMID 33239621]; STAG2 (BioGRID) [PMID 33239621]; STAT3 (BioGRID) [PMID 33239621]; STAU1 (BioGRID) [PMID 30948266, 33239621]; STIL (BioGRID) [PMID 34079125]; STK11 (IntAct) [PMID 25036637]; STK26 (BioGRID) [PMID 33239621]; STK32C (IntAct/BioGRID) [PMID 32707033]; STMN1 (BioGRID) [PMID 22939629]; STRAP (BioGRID) [PMID 33239621]; STYXL1 (BioGRID) [PMID 28675297]; SUGP2 (BioGRID) [PMID 33239621]; SUMO2 (BioGRID) [PMID 32786267]; SUMO3 (BioGRID) [PMID 26344197].
STIP1 interacts with SUMO4 (BioGRID) [PMID 26344197]; SUPT16H (BioGRID) [PMID 33239621]; SUPT6H (BioGRID) [PMID 33239621]; SWSAP1 (IntAct) [PMID 31665741]; SYMPK (BioGRID) [PMID 29395067, 33239621]; SYNCRIP (BioGRID) [PMID 33239621]; TAF6L (IntAct/BioGRID) [PMID 28514442, 33961781]; TAGLN (BioGRID) [PMID 26344197]; TAGLN2 (BioGRID) [PMID 26344197]; TAGLN3 (BioGRID) [PMID 26344197]; TAL1 (IntAct/BioGRID) [PMID 35140242]; TARDBP (BioGRID) [PMID 33908654]; TARS1 (BioGRID) [PMID 33239621]; TBC1D15 (BioGRID) [PMID 33239621]; TBC1D4 (BioGRID) [PMID 33239621]; TBK1 (BioGRID) [PMID 37506885]; TBL3 (BioGRID) [PMID 33239621]; TBX22 (IntAct) [PMID 25036637]; TCERG1 (BioGRID) [PMID 33239621]; TCP1 (BioGRID) [PMID 33239621]; TDRD3 (BioGRID) [PMID 29395067]; TDRD9 (IntAct) [PMID 25036637]; TECR (BioGRID) [PMID 33239621]; TELO2 (BioGRID) [PMID 33239621]; TERF1 (IntAct) [PMID 32814053].
STIP1 interacts with TET3 (IntAct) [PMID 25036637]; TFCP2 (BioGRID) [PMID 31501420]; TFRC (BioGRID) [PMID 33239621]; THOC2 (BioGRID) [PMID 33239621]; TIMM44 (BioGRID) [PMID 33239621]; TIMM50 (BioGRID) [PMID 33239621]; TIPARP (BioGRID) [PMID 35439318]; TKT (BioGRID) [PMID 26344197]; TLN1 (BioGRID) [PMID 33239621]; TMPO (BioGRID) [PMID 33239621]; TNIP2 (BioGRID) [PMID 27609421]; TNPO1 (BioGRID) [PMID 33239621]; TNPO3 (BioGRID) [PMID 33239621]; TNS3 (BioGRID) [PMID 28675297]; TOP2B (BioGRID) [PMID 33239621]; TP53 (IntAct/BioGRID) [PMID 32814053, 33239621, 35140242]; TPI1 (BioGRID) [PMID 26344197]; TPR (BioGRID) [PMID 26344197]; TPTE (BioGRID) [PMID 27432908]; TPTE2 (BioGRID) [PMID 28675297]; TRA2A (BioGRID) [PMID 33239621]; TRA2B (BioGRID) [PMID 33239621]; TRAF5 (IntAct) [PMID 32814053]; TRAF6 (IntAct) [PMID 17353931]; TRAP1 (BioGRID) [PMID 33239621].
STIP1 interacts with TRIM14 (BioGRID) [PMID 29053956]; TRIM25 (BioGRID) [PMID 29117863]; TRIM28 (BioGRID) [PMID 33239621]; TRIM33 (BioGRID) [PMID 33239621]; TRIM67 (BioGRID) [PMID 36215168]; TRIML2 (IntAct/BioGRID) [PMID 28514442, 33961781]; TRIP13 (BioGRID) [PMID 33239621]; TRIP6 (BioGRID) [PMID 26344197]; TRMT1L (BioGRID) [PMID 33239621]; TRMU (BioGRID) [PMID 33961781]; TSSK1B (IntAct/BioGRID) [PMID 32707033]; TSSK2 (IntAct/BioGRID) [PMID 32707033]; TTLL12 (BioGRID) [PMID 33239621]; TTN (BioGRID) [PMID 33239621]; TUBA1A (IntAct) [PMID 27291054]; TUBA1C (IntAct/BioGRID) [PMID 26496610]; TUBA4A (BioGRID) [PMID 34079125]; TUBB (BioGRID) [PMID 33239621, 34079125]; TUBB3 (IntAct) [PMID 27291054]; TUBB4B (BioGRID) [PMID 35271311]; TUBB6 (BioGRID) [PMID 33239621]; TUBG1 (IntAct/BioGRID) [PMID 26496610, 33239621]; TUBGCP2 (BioGRID) [PMID 33239621]; TUBGCP3 (BioGRID) [PMID 33239621]; TUFM (BioGRID) [PMID 33239621].
STIP1 interacts with TXN (BioGRID) [PMID 26344197]; TXNDC5 (BioGRID) [PMID 33239621]; TXNIP (BioGRID) [PMID 27437069]; TXNRD1 (BioGRID) [PMID 35831314]; U2AF1 (BioGRID) [PMID 33239621]; U2AF2 (BioGRID) [PMID 26641092]; UBA1 (BioGRID) [PMID 33239621]; UBA5 (BioGRID) [PMID 33239621]; UBA52 (DIP) [PMID 20534503]; UBB (DIP) [PMID 20534503]; UBBP4 (BioGRID) [PMID 33239621]; UBC (IntAct/DIP) [PMID 20534503]; UBE2M (BioGRID) [PMID 28581483]; UBE2N (BioGRID) [PMID 33239621]; UBE2O (BioGRID) [PMID 33239621]; UBE3C (BioGRID) [PMID 33239621]; UBE3D (IntAct/BioGRID) [PMID 28514442, 33961781]; UBR4 (BioGRID) [PMID 33239621]; UCHL3 (BioGRID) [PMID 26344197]; UFD1 (BioGRID) [PMID 26344197]; UFL1 (BioGRID) [PMID 33239621]; UMPS (BioGRID) [PMID 33239621]; UNC45A (BioGRID) [PMID 33239621]; UPF1 (BioGRID) [PMID 33239621]; URI1 (IntAct) [PMID 25036637].
STIP1 interacts with USO1 (BioGRID) [PMID 33239621]; USP10 (BioGRID) [PMID 33239621]; USP18 (IntAct) [PMID 25036637]; USP19 (BioGRID) [PMID 33239621]; USP24 (BioGRID) [PMID 33239621]; USP39 (BioGRID) [PMID 33239621]; USP49 (IntAct/BioGRID) [PMID 19615732]; USP5 (BioGRID) [PMID 33239621]; USP7 (BioGRID) [PMID 33239621]; USP9X (BioGRID) [PMID 33239621]; VAPA (BioGRID) [PMID 33239621]; VARS1 (BioGRID) [PMID 33239621]; VASP (BioGRID) [PMID 35831314]; VCAM1 (IntAct/BioGRID) [PMID 19738201, 22623428]; VCP (BioGRID) [PMID 26344197, 29540532, 33239621, 35562734]; VDAC1 (BioGRID) [PMID 33239621]; VIM (BioGRID) [PMID 33239621]; VIRMA (BioGRID) [PMID 29507755]; VPS35 (BioGRID) [PMID 33239621]; WARS1 (BioGRID) [PMID 35831314]; WDHD1 (BioGRID) [PMID 33239621]; WDR12 (BioGRID) [PMID 33239621]; WDR18 (BioGRID) [PMID 33239621]; WDR26 (BioGRID) [PMID 33239621]; WDR3 (BioGRID) [PMID 33239621].
STIP1 interacts with WDR75 (BioGRID) [PMID 33239621]; WDR77 (BioGRID) [PMID 33239621]; WIPI2 (IntAct) [PMID 20562859]; WRAP73 (IntAct/BioGRID) [PMID 17353931]; WRNIP1 (BioGRID) [PMID 33239621]; WSB2 (IntAct) [PMID 25036637]; WWOX (BioGRID) [PMID 30619736]; XPO1 (BioGRID) [PMID 33239621]; XPO5 (BioGRID) [PMID 33239621]; XPOT (BioGRID) [PMID 33239621]; XRCC3 (IntAct/BioGRID) [PMID 26496610]; XRCC5 (BioGRID) [PMID 33239621]; XRCC6 (BioGRID) [PMID 33239621]; XRN2 (BioGRID) [PMID 33239621]; YAP1 (BioGRID) [PMID 31501420]; YES1 (BioGRID) [PMID 35831314]; YKT6 (BioGRID) [PMID 33239621]; YTHDF1 (BioGRID) [PMID 33239621]; YWHAE (BioGRID) [PMID 33239621]; YWHAG (BioGRID) [PMID 33239621]; YWHAQ (BioGRID) [PMID 33239621]; YWHAZ (BioGRID) [PMID 33239621]; ZC3HAV1 (BioGRID) [PMID 33239621]; ZG16B (BioGRID) [PMID 33961781]; ZNF326 (BioGRID) [PMID 33239621].
STIP1 interacts with ZNRD2 (BioGRID) [PMID 22939629]; ZRANB1 (BioGRID) [PMID 35944360]; ZSWIM7 (IntAct) [PMID 31665741]; ZW10 (BioGRID) [PMID 33239621].